Organism: Candida parapsilosis CDC317
Source: Gene Ontology annotations
Aspect: biological process
Evidence codes: IEA electronic annotation

Genes annotated directly (1):
- CPAR2_103530 (uncharacterized protein): acts upstream of or within, IEA

GO term: pantothenate import across plasma membrane
The directed movement of pantothenate from outside of a cell, across the plasma membrane and into the cytosol.
Identifier: GO:0098717
Synonyms: pantothenate import into cell
Parent terms: is a pantothenate transmembrane transport; is a import across plasma membrane
